Disease: type 1 diabetes mellitus 17
Species: Homo sapiens
Database: Rat Genome Database disease ontology annotations
Description: A type 1 diabetes mellitus that has material basis in mutation of the locus at chromosome 10q25.
Identifier: DOID:0110754
Synonyms: IDDM17; insulin-dependent diabetes mellitus 17; T1D17
Parent terms: is a type 1 diabetes mellitus
Evidence codes: IAGP association of genotype and phenotype

Genes annotated directly (1):
- MYH9 (myosin heavy chain 9): IAGP from ClinVar PMID:25741868
